Organism: Bos taurus
Source: Gene Ontology annotations
Aspect: biological process
Evidence codes: IEA electronic annotation

Genes annotated directly (1):
- RFX6 (regulatory factor X6): involved in, IEA

GO term: pancreatic D cell differentiation
The process in which relatively unspecialized cells acquire specialized structural and functional features that characterize a pancreatic delta cell. A delta cell is a cell of the pancreas that produces somatostatin.
Identifier: GO:0003311
Synonyms: pancreatic delta cell differentiation
Parent terms: is a intestinal type D enteroendocrine cell differentiation; part of endocrine pancreas development
